# negative regulation of peptidoglycan recognition protein signaling pathway

Organism: Drosophila melanogaster
Source: Gene Ontology annotations
Aspect: biological process
Evidence codes: IDA direct assay; IGI genetic interaction; IMP mutant phenotype

Any process that decreases the rate, frequency, or extent of the peptidoglycan recognition protein signaling pathway.

Genes annotated directly (46):
- asRNA:CR11538 (antisense RNA:CR11538): involved in, IMP PMID:37956726
- bam (bag of marbles): involved in, IMP PMID:30879902
- casp (caspar): involved in, IMP PMID:17050695
- CG17985 (uncharacterized protein): involved in, IMP PMID:37116706
- Charon (charon): involved in, IMP PMID:27631699
- Cul1 (Cullin 1): involved in, IMP PMID:12401167
- CYLD (Cylindromatosis): involved in, IMP PMID:17553907
- dlg1 (discs large 1): acts upstream of, IMP PMID:27893816
- dnr1 (defense repressor 1): involved in, IMP PMID:15221030; IMP PMID:18775745; IMP PMID:23613578
- Drice (Death related ICE-like caspase): involved in, IMP PMID:34262145
- Eip75B (Ecdysone-induced protein 75B): acts upstream of, IMP PMID:27893816
- flfl (falafel): involved in, IMP PMID:34452932
- His2Av (Histone H2A variant): involved in, IGI with Su(var)2-10, Rel PMID:34370736
- lwr (lesswright): involved in, IMP PMID:34370736
- mir-275 (mir-275 stem loop): involved in, IMP PMID:37804878
- mir-277 (mir-277 stem loop): involved in, IDA PMID:32810129
- mir-310 (mir-310 stem loop): involved in, IMP PMID:38790230
- mir-311 (mir-311 stem loop): involved in, IMP PMID:38790230
- mir-312 (mir-312 stem loop): involved in, IMP PMID:38790230
- mir-313 (mir-313 stem loop): involved in, IMP PMID:38790230
- mir-317 (mir-317 stem loop): involved in, IMP PMID:36155909
- mir-34 (mir-34 stem loop): acts upstream of, IMP PMID:27893816
- mir-981 (mir-981 stem loop): involved in, IMP PMID:28069431
- mir-9a (mir-9a stem loop): involved in, IMP PMID:28069431
- Myc (Myc): involved in, IMP PMID:32810129
- otu (ovarian tumor): involved in, IMP PMID:30879902
- PGRP-LB (Peptidoglycan recognition protein LB): involved in, IDA PMID:16618604; IMP PMID:26513145; IMP PMID:27851910
- PGRP-LF (Peptidoglycan recognition protein LF): involved in, IMP PMID:18474356; IMP PMID:28085885
- PGRP-SC1a (Peptidoglycan recognition protein SC1a): involved in, IGI with PGRP-SC1b, PGRP-SC2 PMID:16518472
- PGRP-SC1b (Peptidoglycan recognition protein SC1b): involved in, IDA PMID:12496260; IGI with PGRP-SC1b, PGRP-SC2 PMID:16518472; IGI with PGRP-SC2, PGRP-SC1a PMID:16518472
- PGRP-SC2 (Peptidoglycan recognition protein SC2): involved in, IGI with PGRP-SC1a, PGRP-SB2 PMID:16518472; IMP PMID:26513145; IMP PMID:41083131; IGI with Mi-2 PMID:41089697
- pirk (poor Imd response upon knock-in): involved in, IDA PMID:18390723; IMP PMID:18390723; IMP PMID:18688280; IMP PMID:18692774; 1 more
- Pp4-19C (Protein phosphatase 19C): involved in, IGI with imd PMID:34452932; IMP PMID:34452932
- PPP4R2r (Protein phosphatase 4 regulatory subunit 2-related protein): involved in, IMP PMID:34452932
- puc (puckered): involved in, IMP PMID:12431377; IMP PMID:16763552
- puf (puffyeye): involved in, IMP PMID:25027767
- scny (scrawny): involved in, IMP PMID:19837371; IMP PMID:25027767
- SH3PX1 (SH3 and PX domain containing 1): involved in, IDA PMID:35081354
- SkpA (SKP1-related A): involved in, IMP PMID:12401167
- Slmap (Sarcolemma associated protein): involved in, IDA PMID:35905720
- slmb (supernumerary limbs): involved in, IMP PMID:12401167
- Su(var)2-10 (Suppressor of variegation 2-10): involved in, IMP PMID:34370736
- TM9SF2 (Transmembrane 9 superfamily protein member 2): involved in, IMP PMID:25139117
- TM9SF4 (Transmembrane 9 superfamily protein member 4): involved in, IMP PMID:25139117
- trbd (trabid): involved in, IMP PMID:24586180; IMP PMID:35911722
- Usp2 (Ubiquitin specific protease 2): involved in, IMP PMID:25027767

Identifier: GO:0061060
Synonyms: negative regulation of peptidoglycan recognition protein signalling pathway
Parent terms: is a negative regulation of immune system process; is a negative regulation of signal transduction; is a regulation of peptidoglycan recognition protein signaling pathway; is a negative regulation of defense response to bacterium
Regulates: negatively regulates peptidoglycan recognition protein signaling pathway
